# TLX (nuclear receptor subfamily 2 group E member 1)

Organism: Homo sapiens
Source: TransmiR v3, literature

Repressed microRNAs (1):
- hsa-mir-9: PMID 19330006
